SLAMF7
Homo sapiens, Enrichr library BioPlex 2017

Set type: proteins that physically interact with the named protein or belong to its complex
Resource: http://bioplex.hms.harvard.edu/

Genes (10):
YIF1A NAGPA LGALS1 CTNNB1 CTNNA1 PTCD2 HUS1 FBXO2 APBB1 TBC1D23
